Organism: Homo sapiens
Source: DGIdb

Targets (32):
- ADRA1B (adrenoceptor alpha 1B): TEND
- ANKK1 (ankyrin repeat and kinase domain containing 1): PharmGKB
- COMT (catechol-O-methyltransferase): PharmGKB
- CYP3A4 (cytochrome P450 family 3 subfamily A member 4): DTC
- CYP3A43 (cytochrome P450 family 3 subfamily A member 43): PharmGKB
- DRD1 (dopamine receptor D1): TEND
- DRD2 (dopamine receptor D2): inhibitor; ChEMBL, DTC, GuideToPharmacology, TEND, TTD, TdgClinicalTrial
- DRD3 (dopamine receptor D3): PharmGKB
- EIF2AK4 (eukaryotic translation initiation factor 2 alpha kinase 4): PharmGKB
- EPM2A (EPM2A glucan phosphatase, laforin): PharmGKB
- FAAH (fatty acid amide hydrolase): PharmGKB
- GRIN2B (glutamate ionotropic receptor NMDA type subunit 2B): PharmGKB
- HRH1 (histamine receptor H1): inhibitor; GuideToPharmacology, TEND
- HTR1A (5-hydroxytryptamine receptor 1A): agonist; GuideToPharmacology, PharmGKB, TEND
- HTR1D (5-hydroxytryptamine receptor 1D): agonist; GuideToPharmacology
- HTR1E (5-hydroxytryptamine receptor 1E): agonist; GuideToPharmacology
- HTR1F (5-hydroxytryptamine receptor 1F): agonist; GuideToPharmacology
- HTR2A (5-hydroxytryptamine receptor 2A): agonist, inhibitor; ChEMBL, GuideToPharmacology, TEND, TdgClinicalTrial
- HTR2B (5-hydroxytryptamine receptor 2B): TEND, TdgClinicalTrial
- HTR2C (5-hydroxytryptamine receptor 2C): inhibitor; ChEMBL, TEND, TdgClinicalTrial
- KCNMA1 (potassium calcium-activated channel subfamily M alpha 1): PharmGKB
- MC4R (melanocortin 4 receptor): PharmGKB
- MIR1264 (microRNA 1264): PharmGKB
- MIR1912 (microRNA 1912): PharmGKB
- MIR582 (microRNA 582): PharmGKB
- MTHFR (methylenetetrahydrofolate reductase): PharmGKB
- PDE4D (phosphodiesterase 4D): PharmGKB
- RABEP1 (rabaptin, RAB GTPase binding effector protein 1): PharmGKB
- RGS4 (regulator of G protein signaling 4): PharmGKB
- RIMS1 (regulating synaptic membrane exocytosis 1): PharmGKB
- SH2B1 (SH2B adaptor protein 1): PharmGKB
- SLC6A2 (solute carrier family 6 member 2): inhibitor; GuideToPharmacology

Compound: QUETIAPINE FUMARATE
